stalled replication fork localization to nuclear periphery
Schizosaccharomyces pombe, Gene Ontology annotations

A cellular localization process where a DNA replication fork that has stalled is signaled to relocate and anchor to the nuclear periphery for the time necessary to complete recombination-dependent replication.

Identifier: GO:0120290
Synonyms: stalled replication fork localization to nuclear periphery involved in replication fork processing
Parent terms: is a cellular localization; part of replication fork processing
Aspect: biological process
Evidence codes: IDA direct assay; IMP mutant phenotype

Genes annotated directly (12):
- ctp1 (CtIP family endonuclease): involved in, IMP PMID:33159083
- npp106 (nucleoporin Npp106): involved in, IDA PMID:33159083
- pku70 (Ku domain protein Pku70): involved in, IMP PMID:33159083
- pli1 (SUMO E3 ligase Pli1): involved in, IMP PMID:33159083
- pmt3 (small ubiquitin-like modifier pmt3): involved in, IMP PMID:33159083
- rad50 (DNA repair protein Rad50): involved in, IMP PMID:33159083
- rad51 (RecA family recombinase RAD51): involved in, IMP PMID:33159083
- rad52 (DNA recombination mediator Rad52 (previously Rad22)): involved in, IMP PMID:33159083
- rfp1 (SUMO-targeted ubiquitin-protein ligase subunit Rfp1): involved in, IMP PMID:33159083
- rfp2 (SUMO-targeted ubiquitin-protein ligase subunit Rfp2): involved in, IMP PMID:33159083
- rpn10 (proteasome regulatory particle base subunit RPN10): involved in, IMP PMID:33159083
- slx8 (SUMO-targeted ubiquitin-protein ligase E3 Slx8): involved in, IMP PMID:33159083
